Organism: Mus musculus
Source: Gene Ontology annotations
Aspect: biological process
Evidence codes: IBA biological aspect of ancestor; IDA direct assay; IEA electronic annotation; IMP mutant phenotype; ISO sequence orthology

Genes annotated directly (9):
- Bcar1 (breast cancer anti-estrogen resistance 1): involved in, ISO
- Cdcp1 (CUB domain containing protein 1): acts upstream of or within, IMP PMID:33574034
- Hgf: acts upstream of or within, IDA PMID:15314156; IDA PMID:21072211 | involved in, IBA; IEA; ISO
- Met (met proto-oncogene, receptor tyrosine kinase): acts upstream of or within, IDA PMID:15314156 | involved in, ISO
- Muc20 (mucin 20): acts upstream of or within, IDA PMID:15314156 | involved in, IEA; IBA
- Nrp1 (neuropilin 1): involved in, IEA; ISO
- Pak1 (p21 (RAC1) activated kinase 1): involved in, ISO
- Rac1 (Rac family small GTPase 1): involved in, IEA; ISO
- Stmn1 (stathmin 1): involved in, IEA; ISO

GO term: hepatocyte growth factor receptor signaling pathway
The series of molecular signals initiated by a ligand binding to a hepatocyte growth factor receptor, and ending with the regulation of a downstream cellular process, e.g. transcription.
Identifier: GO:0048012
Synonyms: HGF receptor signaling pathway; HGF receptor signalling pathway
Parent terms: is a cell surface receptor protein tyrosine kinase signaling pathway
